# primary ovarian insufficiency 7

Organism: Homo sapiens
Source: Rat Genome Database disease ontology annotations
Evidence codes: EXP inferred from experiment; IAGP association of genotype and phenotype

A primary ovarian insufficiency that has material basis in heterozygous mutation in the NR5A1 gene on chromosome 9q33.

Genes annotated directly (1):
- NR5A1 (nuclear receptor subfamily 5 group A member 1): EXP from CTD; IAGP from OMIM; IAGP from ClinVar PMID:17940071; 2 more

Identifier: DOID:0080864
Synonyms: POF7; premature ovarian failure 7
Parent terms: is a autosomal dominant disease; is a primary ovarian insufficiency
